3-oxo-5-alpha-steroid 4-dehydrogenase (NADP+) activity
Gallus gallus, Gene Ontology annotations

Catalysis of the reaction: 3-oxo-5alpha-steroid + NADP+ = a 3-oxo-delta(4)-steroid + H+ + NADPH.

Identifier: GO:0047751
Parent terms: is a 3-oxo-5-alpha-steroid 4-dehydrogenase activity; is a enone reductase activity
Aspect: molecular function
Evidence codes: IEA electronic annotation

Genes annotated directly (3):
- SRD5A3 (steroid 5 alpha-reductase 3): enables, IEA
- SRD5A2 (steroid 5 alpha-reductase 2): enables, IEA
- SRD5A1 (steroid-5-alpha-reductase, alpha polypeptide 1 (3-oxo-5 alpha-steroid delta 4-dehydrogenase alpha 1)): enables, IEA
